Organism: Homo sapiens
Source: Enrichr library Rare Diseases AutoRIF Gene Lists
Set type: genes associated with a disease
Resource: https://amp.pharm.mssm.edu/geneshot/

Genes (104):
ACE, ACTA2, AIP, ANG, ATM, BAD, BAX, BLM, BMPR2, C3, CAD, CASP1, CASP3, CCL17, CCL18, CCL2, CCL4, CCN2, CCR7, CD14, CD34, CD4, CD44, CD68, CDKN1A,
CFTR, COL1A1, CRP, CXCL10, CXCL12, CXCL5, CXCR3, CXCR4, DSP, EGF, EGFR, FAS, FEV, FGF2, FOXP3, GAL, GAN, GPI, HAL, HEBP1, HGF, HP, ICAM1, IL10, IL13,
IL17C, KIT, KL, KY, LPA, MAL, MARCO, MIP, MKI67, MMP1, MMP7, MMP9, MPO, MSC, MTOR, MUC1, MUC5B, NFE2L2, NLRP3, NMS, NOX4, PAH, PDGFB, PDGFRB, PGD,
POLE, POSTN, PTEN, PTGS2, PVR, REN, RHO, RHOA, RTEL1, SCGB1A1, SERPINE1, SFTPA2, SFTPC, SMAD2, SMAD3, SMAD4, SMAD7, SRC, STAT3, TERT, TF, TGFB1, TLE5, TLR4, TNF,
TOLLIP, TTPA, UBC, VEGFA

Gene list: Idiopathic pulmonary fibrosis
